# NCI-H1437

Organism: Homo sapiens
Source: Harmonizome dataset COSMIC Cell Line Gene CNV Profiles
Set type: cell line
Association: gene-cell line associations by copy number variation of gene across cell lines
Measurement: copy number variation by microarray

High copy number (15):
SPRR3 SPRR1A SPRR1B SPRR2D SPRR4 SPRR2C SPRR2F SPRR2G SPRR2E LELP1 LORICRIN PRR9 SPRR2B PGLYRP3 SPRR2A

Low copy number (38):
FREM1, CER1, LOC389705, ZDHHC21, ADAMTSL1, MIR3152, TYRP1, LURAP1L, SH3GL2, CNTLN, BNC2, SLC24A2, PTPRD, MIR4473, MLLT3, MIR4474, MIR491, SNORA30, FOCAD, HACD4, IFNB1, IFNW1, IFNA21, IFNA4, IFNA16,
IFNA17, IFNA14, IFNA10, IFNA7, IFNA22P, IFNA5, KLHL9, IFNA6, IFNA13, IFNA2, IFNA8, IFNA1, IFNE
